Organism: Mus musculus
Source: singleCellBase
Tissue: Epithelium

Markers, PMID 30855280 (2):
- Kdr (kinase insert domain protein receptor)
- Pecam1 (platelet/endothelial cell adhesion molecule 1)

Markers, PMID 33378681 (4):
- Flt4 (FMS-like tyrosine kinase 4)
- Mmrn1 (multimerin 1)
- Ccl21a (C-C motif chemokine ligand 21 (serine))
- Prox1 (prospero homeobox 1)

Markers, PMID 33378681 (2):
Sox17, Sele

Cell type: Endothelial cells, Epithelium
Subtypes: Lymphatic endothelial cells (LECs); Vascular endothelial cells
Papers: Endothelial miR-30c suppresses tumor growth via inhibition of TGF-beta-induced Serpine1 | Aging-Associated Alterations in Mammary Epithelia and Stroma Revealed by Single-Cell RNA Sequencing
